Phenotype: dilated ureter
Species: Mus musculus
Database: Mouse Genome Informatics, Mammalian Phenotype annotations of single-gene genotypes
Description: abnormal distention of one or both ureters due to accumulation of fluid
Identifier: MP:0003586
Synonyms: dilated ureters; ureter dilation
Parent terms: is a abnormal ureter morphology

Genes whose perturbation gives this phenotype (17):
- Cyfip2 (cytoplasmic FMR1 interacting protein 2): Cyfip2<tm1a(EUCOMM)Wtsi>/Cyfip2<tm1a(EUCOMM)Wtsi>
- Lx (luxate): Lx/Lx PMID:24539709
- Dlg1 (discs large MAGUK scaffold protein 1): Dlg1<tm1Taki>/Dlg1<tm1Taki> PMID:17435047
- Adamts3 (ADAM metallopeptidase with thrombospondin type 1 motif 3): Adamts3<tm1b(KOMP)Wtsi>/Adamts3<tm1b(KOMP)Wtsi>
- Agtr2 (angiotensin II receptor, type 2): Agtr2<tm1Tin>/Agtr2<tm1Tin> PMID:10024874
- Gas2l2 (growth arrest-specific 2 like 2): Gas2l2<tm1a(KOMP)Wtsi>/Gas2l2<tm1a(KOMP)Wtsi>
- Pax2 (paired box 2): Pax2<1Neu>/Pax2<+> PMID:17881463
- Tshz3 (teashirt zinc finger family member 3): Tshz3<tm1Lafa>/Tshz3<tm1Lafa> PMID:18776146
- Smpd4 (sphingomyelin phosphodiesterase 4): Smpd4<tm2b(KOMP)Wtsi>/Smpd4<tm2b(KOMP)Wtsi>
- Bmp4 (bone morphogenetic protein 4): Bmp4<tm2Blh>/Bmp4<+> PMID:10749566
- Nfia (nuclear factor I/A): Nfia<tm1Rmg>/Nfia<tm1Rmg> PMID:17530927; Nfia<tm1Rmg>/Nfia<+> PMID:17530927
- Krd (kidney and retinal defects): Krd/Krd<+> PMID:7835879
- Ret (ret proto-oncogene): Ret<tm2(RET)Jmi>/Ret<tm2(RET)Jmi> PMID:16452504; Ret<tm4(RET)Jmi>/Ret<tm4(RET)Jmi> PMID:16452504; Ret<tm12(RET)Jmi>/Ret<tm12(RET)Jmi> PMID:16452504; 2 more
- Pdgfra (platelet derived growth factor receptor, alpha polypeptide): Pdgfra<tm13.1Sor>/Pdgfra<+> PMID:19217431
- Vamp5 (vesicle-associated membrane protein 5): Vamp5<tm1(KOMP)Vlcg>/Vamp5<tm1(KOMP)Vlcg> PMID:29330887
- Lzts2 (leucine zipper, putative tumor suppressor 2): Lzts2<tm1.1Zsu>/Lzts2<tm1.1Zsu> PMID:21949185
- Fstl1 (follistatin-like 1): Fstl1<tm1.1Nju>/Fstl1<tm1.1Nju> PMID:22485132
